LTB4R (Homo sapiens): relations recorded in curated interaction databases

LTB4R interacts with APEX1 (BioGRID) [PMID 28986522]; CYBB (BioGRID) [PMID 25323785]; GNA15 (HPRD) [PMID 9742207]; GNAI2 (BioGRID) [PMID 17139258]; GRK6 (HPRD) [PMID 12077128]; YWHAG (IntAct/BioGRID) [PMID 21988832].